Set: Nucleotide catabolism
Species: Homo sapiens
Database: Harmonizome dataset Reactome Pathways 2024
Link: https://reactome.org/PathwayBrowser/#/R-HSA-8956319
Set type: pathway
Association: protein-pathway associations from curated pathways
Measurement: association by literature curation

Genes (35):
ENTPD7, UPP1, ENTPD3, SAMHD1, GDA, NT5M, NUDT5, NT5C2, ENTPD8, NUDT16, ITPA, DNPH1, DPYD, NUDT15, AGXT2, NUDT9, XDH, UPB1, NUDT1, ENTPD5, ENTPD1, ADPRM, NT5C, POMP, NT5C1B,
PNP, ENTPD6, UPP2, DPYS, ENTPD2, NUDT18, TYMP, ENTPD4, NT5C1A, NT5E
